Set: Polymyositis
Species: Homo sapiens
Database: Enrichr library Rare Diseases GeneRIF Gene Lists
Set type: genes associated with a disease
Resource: https://www.ncbi.nlm.nih.gov/gene/about-generif

Genes (214):
ABCC8, ACE, ACTA1, ACTN3, ADAM17, ADIPOQ, AGER, ALOX5, ANG, ANGPT1, ANGPTL2, ANKRD55, ATOH8, ATP5IF1, BCL2, BLK, C1D, C4A, CAPN3, CCL11, CCL17, CCL19, CCL2, CCL21, CCL23,
CCN1, CCN2, CCR4, CCR5, CCR7, CD163, CD274, CD28, CD44, CD83, CHI3L1, CKLF, CRP, CTSG, CX3CL1, CXCL10, CXCL11, CXCL16, CXCL8, CXCL9, CXCR3, CXCR4, DEFB103B, DEPTOR, DNASE1L3,
DTNA, DYSF, ESR1, EXOSC10, EXOSC9, FABP3, FAM167A, FAS, FBXO32, FOXO3, FOXP3, FSTL1, GARS1, GLIS3, GNLY, GRN, HADHAP1, HARS1, HFE, HGF, HLA-A, HLA-B, HLA-C, HLA-DPB1, HLA-DQA1,
HLA-DQB1, HLA-DRB1, HLA-F, HLA-G, HMGB1, HMOX1, HSP90AA1, HSPA4, HSPA5, HSPD1, ICAM1, IFIH1, IFNA1, IFNB1, IFNG, IFNW1, IGHG1, IGHG2, IGKC, IL10, IL12A, IL15, IL17A, IL1A, IL1B,
IL1RAPL2, IL22, IL23A, IL27, IL2RA, IL33, IL33R, IL4, IL6, IRF5, ITGA4, ITGB2, KEAP1, KIR3DL2, KLRB1, KLRK1, LGALS3, LILRB1, MAPK1, MAPK14, MAPK3, MB, MBL2, MET, MIF,
MIR10A, MIR126, MIR146A, MIR200C, MIR206, MIR21, MIR29A, MMP2, MMP7, MMP9, MORC3, MPO, MSH2, MTOR, MUC1, MX1, NFE2L2, NFKB1, NFKBIA, NGFR, NLRP3, NT5C1A, OPTN, PADI4, PKM,
PLAAT4, PLCL1, PMS1, PRL, PROC, PTGS1, PTGS2, PTPN22, RELA, RIGI, RPLP0, RTN4, S100A4, S100A8, S100A9, SAE1, SFTPD, SLC25A4, SLC2A3, SNRNP70, SNRPD3, SPARC, SPP1, SQSTM1, SRP72,
STAT4, STING1, TARDBP, TARS1, TGM2, TLR2, TLR3, TLR4, TLR7, TLR9, TNF, TNFAIP3, TNFRSF11B, TNFRSF12A, TNFRSF1A, TNFRSF4, TNFSF11, TNFSF12, TNFSF13, TNFSF13B, TNFSF14, TNFSF4, TNNI3, TNNT2, TPI1,
TRAF6, TRIM21, TRIM28, TRIM33, TYK2, UBA2, USP18, UTRN, VCAM1, VDR, VEGFA, XCL1, XRCC5, XRCC6
